GO term: methylarsonate reductase activity
Species: Gallus gallus
Database: Gene Ontology annotations
Description: Catalysis of the reaction: 2 glutathione + H+ + methylarsonate = glutathione disulfide + H2O + methylarsonous acid.
Identifier: GO:0050610
Parent terms: is a oxidoreductase activity, acting on phosphorus or arsenic in donors, disulfide as acceptor
Aspect: molecular function
Evidence codes: IEA electronic annotation

Genes annotated directly (1):
- GSTO2 (glutathione S-transferase omega 2): enables, IEA
